GO term: CDP phosphatase activity
Species: Canis lupus familiaris
Database: Gene Ontology annotations
Description: Catalysis of the reaction: CDP + H2O = CMP + phosphate.
Identifier: GO:0036384
Synonyms: CDPase activity; cytidine diphosphatase activity; cytidine-diphosphatase activity
Parent terms: is a nucleoside diphosphate phosphatase activity
Aspect: molecular function
Evidence codes: IEA electronic annotation

Genes annotated directly (3):
- ENTPD4 (ectonucleoside triphosphate diphosphohydrolase 4): enables, IEA
- ENTPD5 (ectonucleoside triphosphate diphosphohydrolase 5 (inactive)): enables, IEA
- ENTPD6 (ectonucleoside triphosphate diphosphohydrolase 6): enables, IEA
